Gene list: positive regulation of developmental process
Species: Homo sapiens
Database: Harmonizome dataset GO Biological Process Annotations 2023
Description: Any process that activates or increases the rate or extent of development, the biological process whose specific outcome is the progression of an organism over time from an initial condition (e.g. a zygote, or a young adult) to a later condition (e.g. a multicellular animal or an aged adult). (Gene Ontology, GO_0051094)
Link: http://amigo.geneontology.org/amigo/term/GO_0051094
Set type: biological process
Association: gene-biological process associations from curated gene annotations
Measurement: association by literature curation

Genes (234):
ACTB, ACTL6A, ACTL6B, ACVR1, ACVR1B, ADGRL1, AGO2, AGR2, AKR1B1, ALK, AMTN, ANAPC2, APELA, APOE, ARHGEF7, ARID1A, ARID1B, ARID2, ARID4A, ARID4B, AURKA, B4GALT5, BASP1, BCL7A, BCL7B,
BCL7C, BICRA, BICRAL, BMP1, BMP2, BMP4, BMP5, BMP7, BMPR1A, BMPR1B, BMPR2, BNIP3, BRD7, BRD9, BRMS1, BRMS1L, C1QBP, C21orf91, CAMK1, CAMK2B, CCN2, CDC20, CEBPB, CFL1, CLASP1,
CLASP2, COBL, CORO1B, CORO1C, CPEB3, CTNNB1, DAB2IP, DAG1, DCN, DDHD1, DLG4, DLG5, DLX1, DLX2, DNM1L, DPF1, DPF2, DPF3, DVL1, DVL2, DVL3, EDN3, ELAPOR2, ENPP2, ESRRB,
FBXO5, FGF8, FGFR1, FIS1, FMR1, FOXA2, FOXD1, FOXO6, FST, FZD4, GDNF, GJA1, GSK3B, HDAC1, HDAC2, HMCES, HSP90AB1, ING1, ING2, INS, INSL6, INSM1, INSR, ISL1, KDR,
KHDC3L, KMT5B, KMT5C, KRT10, KRT2, LCP1, LEF1, LEP, LHX1, LLPH, LRP8, MAD2L2, MAP3K13, MARCHF5, MCU, MDK, MFF, MIEF1, MIEF2, MIXL1, MMRN2, MUL1, NCOA1, NCOA2, NCOA3,
NEURL1, NEUROD1, NEUROD2, NEUROD4, NIBAN2, NLGN1, NLRP5, NR2C2, NRXN1, NUMA1, ODAPH, OGT, OTX2, PA2G4, PACSIN1, PAX2, PAXIP1, PBRM1, PDGFB, PGAM5, PHF10, PHLDB1, PHLDB2, PINK1, PLCB1,
PLD6, POU4F2, PPARG, PPP1R13L, PRKAA1, PRKN, PRL, PSEN1, PTN, RALA, RALBP1, RAPGEF3, RBBP4, RBBP7, RBM19, RELN, REST, RPS6KA1, RPS6KA3, RREB1, RTN4, SAP30, SAP30L, SCX, SERPINF2,
SF3B3, SHANK1, SHANK3, SHH, SHLD1, SHLD2, SIN3A, SINHCAF, SIRT1, SIRT6, SLC6A6, SMARCA2, SMARCA4, SMARCB1, SMARCC1, SMARCC2, SMARCD1, SMARCD2, SMARCD3, SMARCE1, SMURF2, SORL1, SOX5, SOX6, SOX8,
SOX9, SPIRE1, SRC, SRF, SS18, SUDS3, SYDE1, TAPT1, TET1, TFRC, TLE6, TMEM119, TMEM79, TNF, TNXB, TP53BP1, TRAPPC13, TRPM4, UTP25, VEGFA, VHL, VIL1, VLDLR, VPS35, WNT5A,
WT1, XBP1, ZBED3, ZBTB16, ZDHHC15, ZDHHC6, ZNF268, ZNF703, ZP3
